Organism: Mus musculus
Source: Mouse Genome Informatics, Mammalian Phenotype annotations of single-gene genotypes (part 1 of 2)
Further genes annotated only to more specific terms: 876

Genes whose perturbation gives this phenotype (650):
- 1700025G04Rik (RIKEN cDNA 1700025G04 gene): 1700025G04Rik<em1(IMPC)Mbp>/1700025G04Rik<em1(IMPC)Mbp>
- 1700034E13Rik: 1700034E13Rik<em1(IMPC)Mbp>/1700034E13Rik<em1(IMPC)Mbp>
- A2ml1: A2ml1<em1(IMPC)Tcp>/A2ml1<em1(IMPC)Tcp>; A2ml1<em1(IMPC)Tcp>/A2ml1<+>
- Aadac: Aadac<em1(IMPC)Mbp>/Aadac<em1(IMPC)Mbp>
- Aadacl4: Aadacl4<em1(IMPC)Ccpcz>/Aadacl4<em1(IMPC)Ccpcz>
- Abca5: Abca5<em1(IMPC)Ccpcz>/Abca5<em1(IMPC)Ccpcz>
- Abcg8: Abcg8<tm1b(KOMP)Wtsi>/Abcg8<tm1b(KOMP)Wtsi>
- Abhd17c: Abhd17c<em1(IMPC)Mbp>/Abhd17c<em1(IMPC)Mbp>
- Abl1: Abl1<m1>/Abl1<m1> PMID:2065353; Abl1<tm1Mlg>/Abl1<tm1Mlg> PMID:8700526
- Abtb1: Abtb1<em1(IMPC)Ccpcz>/Abtb1<em1(IMPC)Ccpcz>
- Acad10: Acad10<em1(IMPC)Tcp>/Acad10<em1(IMPC)Tcp>
- Ace2 (angiotensin converting enzyme 2): Ace2<em1(IMPC)Ccpcz>/Y; Ace2<em1(IMPC)Ccpcz>/Ace2<em1(IMPC)Ccpcz>
- Acoxl: Acoxl<em1(IMPC)Mbp>/Acoxl<em1(IMPC)Mbp>
- Acvr2b: Acvr2b<tm1Enl>/Acvr2b<tm1Enl> PMID:9242489
- Adamts1: Adamts1<em1(IMPC)Mbp>/Adamts1<+>
- Adar: Adar<em1Stsn>/Adar<tm1Olds> PMID:34343497
- Adarb2: Adarb2<em1(IMPC)Tcp>/Adarb2<em1(IMPC)Tcp>
- Adgrf1: Adgrf1<em1(IMPC)Ccpcz>/Adgrf1<em1(IMPC)Ccpcz>
- Adgrg3: Adgrg3<tm1Zgwg>/Adgrg3<tm1Zgwg> PMID:24113187
- Adk: Adk<em1(IMPC)Ccpcz>/Adk<+>
- Adrb2: Adrb2<em1(IMPC)Mbp>/Adrb2<em1(IMPC)Mbp>
- Afap1l2: Afap1l2<tm1b(KOMP)Wtsi>/Afap1l2<tm1b(KOMP)Wtsi>
- Afdn: Afdn<em1(IMPC)Mbp>/Afdn<+>
- Agbl4: Agbl4<Tn(pb-Act-RFP)1.080115015-HRAZhu>/Agbl4<Tn(pb-Act-RFP)1.080115015-HRAZhu> PMID:25332286
- Agpat2: Agpat2<em1(IMPC)Ccpcz>/Agpat2<+>
- Agpat5: Agpat5<em1(IMPC)Ccpcz>/Agpat5<em1(IMPC)Ccpcz>
- Agtpbp1: Agtpbp1<atms>/Agtpbp1<atms> PMID:12787314
- Agtr1a: Agtr1a<em1(IMPC)Rbrc>/Agtr1a<em1(IMPC)Rbrc>
- Ahr: Ahr<tm1Gonz>/Ahr<tm1Gonz> PMID:9396142
- Aif1l: Aif1l<tm1b(EUCOMM)Wtsi>/Aif1l<tm1b(EUCOMM)Wtsi>
- Aim2: Aim2<em1(IMPC)Ccpcz>/Aim2<em1(IMPC)Ccpcz>
- Ak7: Ak7<em1(IMPC)Ccpcz>/Ak7<+>
- Alkbh1: Alkbh1<tm1b(EUCOMM)Hmgu>/Alkbh1<+>
- Alox5: Alox5<em1(IMPC)Ccpcz>/Alox5<em1(IMPC)Ccpcz>
- Aloxe3: Aloxe3<em1(IMPC)Mbp>/Aloxe3<+>
- Alpl: Alpl<tm1Jlm>/Alpl<tm1Jlm> PMID:9056646
- Amelx: Amelx<em1(IMPC)Ccpcz>/Y
- Amtn: Amtn<em1(IMPC)Mbp>/Amtn<em1(IMPC)Mbp>
- Ank1: Ank1<MRI23420>/Ank1<+> PMID:22723917; Ank1<M1Btlr>/Ank1<M1Btlr> PMID:23934996
- Ankrd31: Ankrd31<em1(IMPC)Hmgu>/Ankrd31<em1(IMPC)Hmgu>
- anx: anx/anx
- Anxa1: Anxa1<em1(IMPC)Ccpcz>/Anxa1<em1(IMPC)Ccpcz>
- Ap4e1: Ap4e1<tm1b(KOMP)Wtsi>/Ap4e1<tm1b(KOMP)Wtsi>
- Apbb1ip: Apbb1ip<em1(IMPC)Ccpcz>/Apbb1ip<em1(IMPC)Ccpcz>
- Apcs: Apcs<tm1Mpe>/Apcs<tm1Mpe> PMID:15147569
- Apobec1: Apobec1<em1(IMPC)Ccpcz>/Apobec1<em1(IMPC)Ccpcz>
- Arf4 (ARF GTPase 4): Arf4<tm1b(KOMP)Wtsi>/Arf4<+>
- Arg2: Arg2<em1(IMPC)Ccpcz>/Arg2<em1(IMPC)Ccpcz>
- Arhgap28: Arhgap28<em1(IMPC)Mbp>/Arhgap28<em1(IMPC)Mbp>
- Arhgef2: Arhgef2<em1(IMPC)Mbp>/Arhgef2<em1(IMPC)Mbp>
- Arid1b: Arid1b<em1(IMPC)Tcp>/Arid1b<+>
- Arl16: Arl16<em1(IMPC)Ccpcz>/Arl16<em1(IMPC)Ccpcz>
- Asb1: Asb1<em1(IMPC)Ccpcz>/Asb1<em1(IMPC)Ccpcz>
- Asb4: Asb4<em1(IMPC)Ccpcz>/Asb4<em1(IMPC)Ccpcz>
- Asb7: Asb7<em1(IMPC)Ccpcz>/Asb7<em1(IMPC)Ccpcz>
- Ascl5 (achaete-scute family bHLH transcription factor 5): Ascl5<em1(IMPC)Ccpcz>/Ascl5<em1(IMPC)Ccpcz>
- Asic3: Asic3<em1(IMPC)Mbp>/Asic3<em1(IMPC)Mbp>
- Asxl1: Asxl1<tm1.1Mjxu>/Asxl1<+> PMID:24255920
- Atf2: Atf2<tm1b(EUCOMM)Hmgu>/Atf2<+>
- Atp1a1: Atp1a1<em1(IMPC)Ccpcz>/Atp1a1<+>
- Atp4a: Atp4a<m1Btlr>/Atp4a<m1Btlr> PMID:21976678
- B3gnt5: B3gnt5<tm1Big>/B3gnt5<tm1Big> PMID:21087515; B3gnt5<tm2.1Big>/B3gnt5<tm2.1Big> PMID:21087515
- Baz2a: Baz2a<em1(IMPC)Tcp>/Baz2a<em1(IMPC)Tcp>
- Bbs12: Bbs12<em1(IMPC)Ccpcz>/Bbs12<+>
- Bcl2: Bcl2<tm1Sjk>/Bcl2<tm1Sjk> PMID:8402909
- Bcl2l11 (BCL2 like 11): Bcl2l11<tm1.1Ast>/Bcl2l11<tm1.1Ast> PMID:10576740
- Bcl2l12: Bcl2l12<tm1.1(KOMP)Vlcg>/Bcl2l12<tm1.1(KOMP)Vlcg>
- Bcl6: Bcl6<tm1Htno>/Bcl6<tm1Htno> PMID:10533607
- Bdp1: Bdp1<em1(IMPC)Tcp>/Bdp1<+>
- Bicdl1: Bicdl1<tm2b(EUCOMM)Wtsi>/Bicdl1<tm2b(EUCOMM)Wtsi>
- Bicdl2: Bicdl2<em1(IMPC)Mbp>/Bicdl2<em1(IMPC)Mbp>
- Bmf: Bmf<tm1.1Ast>/Bmf<tm1.1Ast> PMID:18299399
- Bnc1: Bnc1<em1(IMPC)H>/Bnc1<em1(IMPC)H>
- Bnip3l (BCL2/adenovirus E1B interacting protein 3-like): Bnip3l<tm1.1Gwd>/Bnip3l<tm1.1Gwd> PMID:17420462
- Bnip5: Bnip5<tm1.1(KOMP)Vlcg>/Bnip5<tm1.1(KOMP)Vlcg>
- Brwd1: Brwd1<em1(IMPC)Tcp>/Brwd1<em1(IMPC)Tcp>
- Bsp: Bsp/Bsp PMID:7117836; Bsp/Bsp<+> PMID:7117836
- Btbd16: Btbd16<tm2b(EUCOMM)Hmgu>/Btbd16<tm2b(EUCOMM)Hmgu>
- Btbd18: Btbd18<em1(IMPC)Ccpcz>/Btbd18<em1(IMPC)Ccpcz>
- Btbd7: Btbd7<em1(IMPC)Ccpcz>/Btbd7<em1(IMPC)Ccpcz>
- Bud13 (BUD13 homolog): Bud13<em1(IMPC)Ccpcz>/Bud13<+>
- C1ql2: C1ql2<em1(IMPC)Mbp>/C1ql2<em1(IMPC)Mbp>
- C1qtnf1: C1qtnf1<em1(IMPC)Mbp>/C1qtnf1<em1(IMPC)Mbp>
- C9orf72: C9orf72<tm1.1Eggn>/C9orf72<tm1.1Eggn> PMID:27412785; C9orf72<tm1.1(KOMP)Mbp>/C9orf72<tm1.1(KOMP)Mbp>
- Ca6: Car6<em1(IMPC)Ccpcz>/Car6<em1(IMPC)Ccpcz>
- Cacna1g: Cacna1g<em1(IMPC)Mbp>/Cacna1g<em1(IMPC)Mbp>
- Cacna1i: Cacna1i<tm1b(KOMP)Wtsi>/Cacna1i<tm1b(KOMP)Wtsi>
- Cacna2d1: Cacna2d1<em1(IMPC)Mbp>/Cacna2d1<em1(IMPC)Mbp>
- Cacna2d2: Cacna2d2<em1(IMPC)Mbp>/Cacna2d2<+>; Cacna2d2<em1(IMPC)Mbp>/Cacna2d2<em1(IMPC)Mbp>
- Cactin: Cactin<em1(IMPC)Ccpcz>/Cactin<+>
- Calb1 (calbindin 1): Calb1<em1(IMPC)Ccpcz>/Calb1<em1(IMPC)Ccpcz>
- Camk1d: Camk1d<em1(IMPC)Mbp>/Camk1d<em1(IMPC)Mbp>
- Camk4: Camk4<em1(IMPC)Ccpcz>/Camk4<em1(IMPC)Ccpcz>
- Cand1: Cand1<em1(IMPC)Mbp>/Cand1<+>
- Canx: Canx<em1(IMPC)Ccpcz>/Canx<+>
- Card11: Card11<em1(IMPC)Ccpcz>/Card11<em1(IMPC)Ccpcz>
- Casp14: Casp14<em1(IMPC)Ccpcz>/Casp14<em1(IMPC)Ccpcz>
- Cbl: Cbl<tm1Ddlb>/Cbl<tm1Ddlb> PMID:9671496; Cbl<tm2Wlan>/Cbl<tm2Wlan> PMID:16211006; Cbl<tm1Ddlb>/Cbl<tm2Wlan> PMID:16211006
- Ccdc110: Ccdc110<em1(IMPC)Ccpcz>/Ccdc110<em1(IMPC)Ccpcz>
- Ccdc198: Ccdc198<em1(IMPC)Ccpcz>/Ccdc198<em1(IMPC)Ccpcz>
- Ccl21a: Ccl21a<tm1Yout>/Ccl21a<tm1Yout> PMID:28611158
- Ccl28: Ccl28<em1(IMPC)Ccpcz>/Ccl28<em1(IMPC)Ccpcz>
- Ccn3 (cellular communication network factor 3): Ccn3<em1(IMPC)Mbp>/Ccn3<em1(IMPC)Mbp>
- Ccr2 (C-C motif chemokine receptor 2): Ccr2<tm1Brv>/Ccr2<tm1Brv> PMID:9362535
- Ccr3: Ccr3<em1(IMPC)Ccpcz>/Ccr3<em1(IMPC)Ccpcz>
- Ccr6: Ccr6<tm1.1(KOMP)Vlcg>/Ccr6<tm1.1(KOMP)Vlcg>
- Cd209c: Cd209c<em1(IMPC)Ccpcz>/Cd209c<em1(IMPC)Ccpcz>
- Cd27: Cd27<em1(IMPC)Ccpcz>/Cd27<em1(IMPC)Ccpcz>
- Cd36: Cd36<em1(IMPC)Mbp>/Cd36<em1(IMPC)Mbp>
- Cd38: Cd38<em1(IMPC)Ccpcz>/Cd38<em1(IMPC)Ccpcz>
- Cd4: Cd4<del>/Cd4<del> PMID:9521047
- Cd47 (CD47 antigen (Rh-related antigen, integrin-associated signal transducer)): Cd47<tm1Fpl>/Cd47<tm1Fpl> PMID:11986200
- Cd5: Cd5<tm1.1(KOMP)Mbp>/Cd5<tm1.1(KOMP)Mbp>
- Cdca7l: Cdca7l<em1(IMPC)Mbp>/Cdca7l<em1(IMPC)Mbp>
- Cdk10: Cdk10<tm1.2Kald>/Cdk10<tm1.2Kald> PMID:28886341
- Cdk12: Cdk12<em1(IMPC)Tcp>/Cdk12<+>
- Cdk6: Cdk6<tm1Bbd>/Cdk6<tm1Bbd> PMID:15315761
- Cdkl2: Cdkl2<tm1b(EUCOMM)Hmgu>/Cdkl2<tm1b(EUCOMM)Hmgu>
- Cdkn1a: Cdkn1a<tm1.1(KOMP)Vlcg>/Cdkn1a<tm1.1(KOMP)Vlcg>
- Cdkn1b: Cdkn1b<tm1Mlf>/Cdkn1b<tm1Mlf> PMID:8646781
- Cdkn2a: Cdkn2a<tm1Rdp>/Cdkn2a<tm1Rdp> PMID:8620534
- Cdkn2b: Cdkn2b<tm1Bbd>/Cdkn2b<tm1Bbd> PMID:10880462
- Cep76: Cep76<tm1b(EUCOMM)Hmgu>/Cep76<tm1b(EUCOMM)Hmgu>
- Cer1 (cerberus 1, DAN family BMP antagonist): Cer1<em1(IMPC)Ccpcz>/Cer1<em1(IMPC)Ccpcz>
- Ces1c: Ces1c<em1(IMPC)Ccpcz>/Ces1c<em1(IMPC)Ccpcz>
- Cfap161: Cfap161<em1(IMPC)Ccpcz>/Cfap161<em1(IMPC)Ccpcz>
- Champ1: Champ1<em1(IMPC)Mbp>/Champ1<+>
- Chd5: Chd5<em1(IMPC)Mbp>/Chd5<em1(IMPC)Mbp>
- Chd8: Chd8<em1(IMPC)Mbp>/Chd8<+>
- Chfr: Chfr<tm1a(KOMP)Wtsi>/Chfr<tm1a(KOMP)Wtsi>
- Chmp2b (charged multivesicular body protein 2B): Chmp2b<em1(IMPC)Mbp>/Chmp2b<+>
- Chordc1: Chordc1<tm1Mbra>/Chordc1<+> PMID:25678499
- Chst2: Chst2<em1(IMPC)Mbp>/Chst2<em1(IMPC)Mbp>
- Chsy1 (chondroitin sulfate synthase 1): Chsy1<em1(IMPC)Mbp>/Chsy1<em1(IMPC)Mbp>
- Chuk: Chuk<em1(IMPC)Ccpcz>/Chuk<+>
- Churc1: Churc1<tm1b(EUCOMM)Wtsi>/Churc1<tm1b(EUCOMM)Wtsi>
- Ciao2b: Ciao2b<em1(IMPC)Ccpcz>/Ciao2b<+>
- Cimap1b: Cimap1b<em1(IMPC)Ccpcz>/Cimap1b<em1(IMPC)Ccpcz>
- Clasp1: Clasp1<em1(IMPC)Mbp>/Clasp1<+>
- Clcnkb: Clcnkb<em1(IMPC)Mbp>/Clcnkb<em1(IMPC)Mbp>
- Cln8: Cln8<em1(IMPC)Mbp>/Cln8<em1(IMPC)Mbp>
- Clnk: Clnk<em1(IMPC)Ccpcz>/Clnk<em1(IMPC)Ccpcz>
- Clrn1 (clarin 1): Clrn1<tm1.1(KOMP)Vlcg>/Clrn1<tm1.1(KOMP)Vlcg>
- Cngb3: Cngb3<em1(IMPC)Ccpcz>/Cngb3<em1(IMPC)Ccpcz>
- Cobll1: Cobll1<em1(IMPC)Ccpcz>/Cobll1<em1(IMPC)Ccpcz>
- Cog5 (component of oligomeric golgi complex 5): Cog5<em1(IMPC)Ccpcz>/Cog5<+>
- Col10a1: Col10a1<tm1Bhr>/Col10a1<tm1Bhr> PMID:10811836
- Cops8: Cops8<em1(IMPC)Ccpcz>/Cops8<+>
- Cpne5 (copine V): Cpne5<tm2b(EUCOMM)Hmgu>/Cpne5<tm2b(EUCOMM)Hmgu>
- Creb3l2: Creb3l2<em1(IMPC)Ccpcz>/Creb3l2<+>
- Crlf2: Crlf2<em1(IMPC)Mbp>/Crlf2<em1(IMPC)Mbp>
- Crocc2: Crocc2<em1(IMPC)Ccpcz>/Crocc2<em1(IMPC)Ccpcz>
- Csf1r: Csf1r<tm1Ers>/Csf1r<tm1Ers> PMID:11756160
- Csmd3: Csmd3<em1(IMPC)Mbp>/Csmd3<em1(IMPC)Mbp>
- Csnk2a2: Csnk2a2<em1(IMPC)Mbp>/Csnk2a2<em1(IMPC)Mbp>
- Cst6 (cystatin E/M): Cst6<em1(IMPC)Ccpcz>/Cst6<+>
- Ctsg: Ctsg<tm3.1(PML/RARA)Ley>/Ctsg<+> PMID:20647568; Ctsg<tm2.1(PML/RARA)Ley>/Ctsg<+> PMID:20647568
- Cul5: Cul5<tm1.1(KOMP)Vlcg>/Cul5<+>
- Cul9: Cul9<em1(IMPC)Ccpcz>/Cul9<em1(IMPC)Ccpcz>
- Cwc22: Cwc22<em1(IMPC)Mbp>/Cwc22<+>
- Cxadr: Cxadr<em1(IMPC)Mbp>/Cxadr<+>
- Cxcr4: Cxcr4<tm1.1Bala>/Cxcr4<+> PMID:22438253
- Cyb561d2: Cyb561d2<tm1b(EUCOMM)Wtsi>/Cyb561d2<tm1b(EUCOMM)Wtsi>
- Cyld: Cyld<tm1.1Awai>/Cyld<tm1.1Awai> PMID:17923499
- Cyp2ab1: Cyp2ab1<tm1b(KOMP)Wtsi>/Cyp2ab1<tm1b(KOMP)Wtsi>
- Cyrib: Cyrib<m1Ivdi>/Cyrib<m1Ivdi> PMID:31285585
- Dach2: Dach2<em1(IMPC)Ccpcz>/Dach2<em1(IMPC)Ccpcz>
- Dact2: Dact2<tm1b(EUCOMM)Wtsi>/Dact2<tm1b(EUCOMM)Wtsi>
- Dcaf5: Dcaf5<em1(IMPC)Ccpcz>/Dcaf5<em1(IMPC)Ccpcz>
- Dcaf8: Dcaf8<em1(IMPC)Ccpcz>/Dcaf8<em1(IMPC)Ccpcz>
- Dcc: Dcc<Tg(H2-Kb-Jak2*V617F)1Shmd>/Dcc<+> PMID:18033315
- Dck: Dck<tm1.1Radu>/Dck<tm1.1Radu> PMID:20080663
- Dennd10: Dennd10<em1(IMPC)Ccpcz>/Dennd10<em1(IMPC)Ccpcz>
- Dennd5b: Dennd5b<em1(IMPC)Tcp>/Dennd5b<em1(IMPC)Tcp>
- Dgcr2: Dgcr2<tm1b(EUCOMM)Wtsi>/Dgcr2<tm1b(EUCOMM)Wtsi>
- Dhcr7 (7-dehydrocholesterol reductase): Dhcr7<em1(IMPC)Mbp>/Dhcr7<+>
- Dhx8: Dhx8<em1(IMPC)Mbp>/Dhx8<+>
- Diaph1 (diaphanous related formin 1): Diaph1<tm1Asal>/Diaph1<tm1Asal> PMID:17699759
- Dis3l (DIS3 like exosome 3'-5' exoribonuclease): Dis3l<em1(IMPC)Ccpcz>/Dis3l<+>
- Disc1: Disc1<em1(IMPC)Mbp>/Disc1<em1(IMPC)Mbp>
- Disp3: Disp3<em1(IMPC)Mbp>/Disp3<em1(IMPC)Mbp>
- Dkc1 (dyskeratosis congenita 1, dyskerin): Dkc1<tm1Ppp>/Y PMID:12522253
- Dnaaf4 (dynein axonemal assembly factor 4): Dnaaf4<b2b811.1Clo>/Dnaaf4<b2b811.1Clo> PMID:23872636; Dnaaf4<tm1.2Jjlo>/Dnaaf4<tm1.2Jjlo> PMID:23872636
- Dnah11: Dnah11<iv>/Dnah11<iv> PMID:1638728
- Dnah5: Dnah5<hlb612>/Dnah5<hlb612> PMID:18037990; Dnah5<b2b2451Clo>/Dnah5<b2b2451Clo>
- Dnajc15: Dnajc15<tm1b(KOMP)Wtsi>/Dnajc15<tm1b(KOMP)Wtsi>
- Dnase1l2: Dnase1l2<tm1.1(KOMP)Wtsi>/Dnase1l2<tm1.1(KOMP)Wtsi>; Dnase1l2<em1(IMPC)Bay>/Dnase1l2<em1(IMPC)Bay>
- Dnase1l3: Dnase1l3<em1(IMPC)Mbp>/Dnase1l3<em1(IMPC)Mbp>
- Dnmbp: Dnmbp<em1(IMPC)Mbp>/Dnmbp<em1(IMPC)Mbp>
- Dock2: Dock2<tm1Tsas>/Dock2<tm1Tsas> PMID:11518968
- Dohh: Dohh<tm1.2Sbal>/Dohh<+> PMID:24832488
- Dpp9: Dpp9<em1(IMPC)Ccpcz>/Dpp9<+>
- Dppa1: Dppa1<tm1b(KOMP)Wtsi>/Dppa1<+>
- Drgx: Drgx<em1(IMPC)Mbp>/Drgx<+>
- Duox2: Duox2<em1(IMPC)Mbp>/Duox2<em1(IMPC)Mbp>
- Ebf1: Ebf1<em1(IMPC)Mbp>/Ebf1<+>
- Ebf2: Ebf2<em1(IMPC)Mbp>/Ebf2<+>
- Efemp1: Efemp1<tm2Lmar>/Efemp1<tm2Lmar> PMID:17872905
- Eif2a: Eif2a<em1(IMPC)Mbp>/Eif2a<em1(IMPC)Mbp>
- Eif2ak2: Eif2ak2<em1(IMPC)Mbp>/Eif2ak2<em1(IMPC)Mbp>
- Eif2d: Eif2d<em1(IMPC)Mbp>/Eif2d<em1(IMPC)Mbp>
- Eif2s2: Eif2s2<em3(IMPC)Bay>/Eif2s2<+>
- Eme1: Eme1<tm1.1(KOMP)Wtsi>/Eme1<tm1.1(KOMP)Wtsi>
- Enkur: Enkur<tm1Hmf>/Enkur<tm1Hmf> PMID:29257953
- Enpp1: Enpp1<em1(IMPC)Ccpcz>/Enpp1<em1(IMPC)Ccpcz>
- Epha3: Epha3<em1(IMPC)Mbp>/Epha3<em1(IMPC)Mbp>
- Epha6: Epha6<tm1b(KOMP)Wtsi>/Epha6<tm1b(KOMP)Wtsi>
- Ephb1: Ephb1<em1(IMPC)Mbp>/Ephb1<em1(IMPC)Mbp>
- Eppin: Eppin<em1(IMPC)Mbp>/Eppin<em1(IMPC)Mbp>
- Ercc1: Ercc1<tm2Jhjh>/Ercc1<tm2Jhjh> PMID:9197240
- Erg: Erg<em1(IMPC)Bay>/Erg<+>
- Erlin1: Erlin1<em1(IMPC)Tcp>/Erlin1<em1(IMPC)Tcp>
- Etnk1: Etnk1<tm1b(EUCOMM)Wtsi>/Etnk1<tm1b(EUCOMM)Wtsi>
- Ets1: Ets1<tm1.1Dds>/Ets1<tm1.1Dds> PMID:17339335
- Evc2: Evc2<em1(IMPC)Mbp>/Evc2<em1(IMPC)Mbp>
- Extl3 (exostosin-like glycosyltransferase 3): Extl3<em1(IMPC)Mbp>/Extl3<+>
- Eya2 (EYA transcriptional coactivator and phosphatase 2): Eya2<em1(IMPC)Mbp>/Eya2<em1(IMPC)Mbp>
- Fa2h: Fa2h<em1(IMPC)Mbp>/Fa2h<em1(IMPC)Mbp>
- Fah: Fah<em1(IMPC)Mbp>/Fah<+>
- Faim2: Faim2<em1(IMPC)Ccpcz>/Faim2<em1(IMPC)Ccpcz>
- Fam120c: Fam120c<em1(IMPC)Ccpcz>/Fam120c<em1(IMPC)Ccpcz>
- Fam124a: Fam124a<em1(IMPC)Ccpcz>/Fam124a<em1(IMPC)Ccpcz>
- Fam161b: Fam161b<em1(IMPC)Ccpcz>/Fam161b<em1(IMPC)Ccpcz>
- Fam167a: Fam167a<em1(IMPC)Ccpcz>/Fam167a<em1(IMPC)Ccpcz>
- Fam185a: Fam185a<em1(IMPC)Ccpcz>/Fam185a<em1(IMPC)Ccpcz>
- Fam209: Fam209<tm1b(KOMP)Wtsi>/Fam209<tm1b(KOMP)Wtsi>
- Fam227b: Fam227b<em1(IMPC)Ccpcz>/Fam227b<em1(IMPC)Ccpcz>
- Fam53a: Fam53a<em1(IMPC)Ccpcz>/Fam53a<em1(IMPC)Ccpcz>
- Fam81a: Fam81a<em1(IMPC)Ccpcz>/Fam81a<em1(IMPC)Ccpcz>
- Fat3: Fat3<em1(IMPC)Ccpcz>/Fat3<em1(IMPC)Ccpcz>
- Fbxl3: Fbxl3<em1(IMPC)Ccpcz>/Fbxl3<em1(IMPC)Ccpcz>
- Fbxo25: Fbxo25<em1(IMPC)Ccpcz>/Fbxo25<em1(IMPC)Ccpcz>
- Fbxw16: Fbxw16<em1(IMPC)Ccpcz>/Fbxw16<+>
- Fbxw18 (F-box and WD-40 domain protein 18): Fbxw18<em1(IMPC)Ccpcz>/Fbxw18<+>
- Fbxw20: Fbxw20<em1(IMPC)Ccpcz>/Fbxw20<em1(IMPC)Ccpcz>
- Fbxw9: Fbxw9<tm1b(EUCOMM)Wtsi>/Fbxw9<tm1b(EUCOMM)Wtsi>
- Fcrla: Fcrla<tm1b(KOMP)Wtsi>/Fcrla<tm1b(KOMP)Wtsi>
- Fdx2: Fdx2<em1(IMPC)Rbrc>/Fdx2<em1(IMPC)Rbrc>
- Fer: Fer<em1(IMPC)Tcp>/Fer<+>
- Fgd5: Fgd5<em1(IMPC)Mbp>/Fgd5<+>
- Fgf14: Fgf14<em1(IMPC)Ccpcz>/Fgf14<em1(IMPC)Ccpcz>
- Fgf20: Fgf20<em1(IMPC)Ccpcz>/Fgf20<em1(IMPC)Ccpcz>
- Fhip2b: Fhip2b<em1(IMPC)Ccpcz>/Fhip2b<em1(IMPC)Ccpcz>
- Fkbp11: Fkbp11<em1(IMPC)Mbp>/Fkbp11<em1(IMPC)Mbp>
- Fkbp4: Fkbp4<em1(IMPC)Mbp>/Fkbp4<em1(IMPC)Mbp>
- Flt3: Flt3<tm2.1Dosm>/Flt3<+> PMID:24255108; Flt3<tm1.1Dosm>/Flt3<+> PMID:24255108; Flt3<em1(IMPC)Ccpcz>/Flt3<em1(IMPC)Ccpcz>
- Flvcr1: Flvcr1<tm1.1Jlab>/Flvcr1<tm1.1Jlab> PMID:18258918
- fm: fm/fm PMID:4360771
- Fmo3: Fmo3<em1(IMPC)Mbp>/Fmo3<em1(IMPC)Mbp>
- Fmo5: Fmo5<em1(IMPC)Mbp>/Fmo5<em1(IMPC)Mbp>
- Fnip1: Fnip1<em1(IMPC)Ccpcz>/Fnip1<em1(IMPC)Ccpcz>
- Fos: Fos<tm1Wag>/Fos<tm1Wag> PMID:1465144
- Foxn1: Foxn1<nu>/Foxn1<nu> PMID:5784127
- Foxn4: Foxn4<em1(IMPC)Ccpcz>/Foxn4<+>
- Foxp3: Foxp3<sf>/Y PMID:2053595; Foxp3<sf>/Y PMID:2320565
- Foxr1: Foxr1<em1(IMPC)Tcp>/Foxr1<em1(IMPC)Tcp>
- Fras1: Fras1<em1(IMPC)Ccpcz>/Fras1<+>
- Fsd2: Fsd2<em1(IMPC)Mbp>/Fsd2<em1(IMPC)Mbp>
- G2e3: G2e3<em1(IMPC)Tcp>/G2e3<em1(IMPC)Tcp>
- Gabra5: Gabra5<em1(IMPC)Ccpcz>/Gabra5<em1(IMPC)Ccpcz>
- Gak: Gak<em1(IMPC)Ccpcz>/Gak<+>
- Galnt13: Galnt13<em1(IMPC)Mbp>/Galnt13<em1(IMPC)Mbp>
- Gapvd1 (GTPase activating protein and VPS9 domains 1): Gapvd1<em1(IMPC)Mbp>/Gapvd1<+>
- Garem1: Garem1<em1(IMPC)Mbp>/Garem1<em1(IMPC)Mbp>
- Garin1a: Garin1a<em1(IMPC)Ccpcz>/Garin1a<em1(IMPC)Ccpcz>
- Garin2: Garin2<em1(IMPC)Ccpcz>/Garin2<em1(IMPC)Ccpcz>
- Gata1: Gata1<tm2Sho>/Gata1<tm2Sho> PMID:12149188; Gata1<tm2Sho>/Y PMID:12149188
- Gba1: Gba1<tm2Ggb>/Gba1<tm2Ggb> PMID:14578207; Gba1<tm2Ggb>/Gba1<tm1Nsb> PMID:14578207; Gba1<tm3Ggb>/Gba1<tm3Ggb> PMID:14578207; 3 more
- Gdf1: Gdf1<tm1Sjl>/Gdf1<tm1Sjl> PMID:10700179
- Gdf11: Gdf11<tm1Sjl>/Gdf11<tm1Sjl> PMID:15548585
- Gdf6: Gdf6<em1(IMPC)Ccpcz>/Gdf6<+>
- Gdpd5: Gdpd5<tm1b(EUCOMM)Hmgu>/Gdpd5<+>
- Gh: Gh<tm1.1(KOMP)Vlcg>/Gh<tm1.1(KOMP)Vlcg>
- Gimap5: Gimap5<tm1Wlr>/Gimap5<tm1Wlr> PMID:18796632
- Gjb4: Gjb4<tm1.1(KOMP)Vlcg>/Gjb4<tm1.1(KOMP)Vlcg>
- Gm5148: Gm5148<em1(IMPC)Ccpcz>/Gm5148<+>; Gm5148<em1(IMPC)Ccpcz>/Gm5148<em1(IMPC)Ccpcz>
- Gnai1: Gnai1<tm1b(EUCOMM)Wtsi>/Gnai1<tm1b(EUCOMM)Wtsi>
- Gnl2: Gnl2<em1(IMPC)Ccpcz>/Gnl2<+>
- Gnptab: Gnptab<em1(IMPC)Mbp>/Gnptab<+>
- Golph3: Golph3<em1(IMPC)Tcp>/Golph3<em1(IMPC)Tcp>
- Gp2: Gp2<em1(IMPC)Mbp>/Gp2<em1(IMPC)Mbp>
- Gpatch4: Gpatch4<em1(IMPC)Ccpcz>/Gpatch4<em1(IMPC)Ccpcz>
- Gpr83: Gpr83<em1(IMPC)Ccpcz>/Gpr83<em1(IMPC)Ccpcz>
- Grik3: Grik3<em1(IMPC)Mbp>/Grik3<em1(IMPC)Mbp>
- Gstm4: Gstm4<tm2b(EUCOMM)Hmgu>/Gstm4<tm2b(EUCOMM)Hmgu>
- Gt(ROSA)26Sor (gene trap ROSA 26, Philippe Soriano): Gt(ROSA)26Sor<tm1(RNAi:Bmpr2)Dliu>/Gt(ROSA)26Sor<+> PMID:17496203
- Gulo (gulonolactone (L-) oxidase): Gulo<em1(IMPC)Ccpcz>/Gulo<em1(IMPC)Ccpcz>
- H2-Ab1: H2-Ab1<b-tm1Doi>/H2-Ab1<b-tm1Doi> PMID:1909605
- Hbb: Hbb<tm1.1(HBG1,HBB*)Ryan>/Hbb<+> PMID:19098001
- Hcls1: Hcls1<em1(IMPC)Ccpcz>/Hcls1<em1(IMPC)Ccpcz>
- Hddc3: Hddc3<tm1.1(KOMP)Vlcg>/Hddc3<tm1.1(KOMP)Vlcg>
- Hephl1: Hephl1<cw>/Hephl1<cw> PMID:6092692
- Hhat (hedgehog acyltransferase): Hhat<em1(IMPC)Ccpcz>/Hhat<+>
- Hhip: Hhip<tm1Amc>/Hhip<tm1Amc> PMID:12917290
- Hif1an: Hif1an<em1(IMPC)Mbp>/Hif1an<em1(IMPC)Mbp>
- Hk1: Hk1<dea>/Hk1<dea> PMID:11783948
- Hormad2: Hormad2<em1(IMPC)Ccpcz>/Hormad2<em1(IMPC)Ccpcz>
- Hs3st3b1: Hs3st3b1<em2(IMPC)Mbp>/Hs3st3b1<em2(IMPC)Mbp>
- Hsd17b4: Hsd17b4<em1(IMPC)Tcp>/Hsd17b4<em1(IMPC)Tcp>
- Ica1: Ica1<tm1b(EUCOMM)Wtsi>/Ica1<tm1b(EUCOMM)Wtsi>
- Icos: Icos<tm1Mak>/Icos<tm1Mak> PMID:11343123; Icos<tm1.1Wks>/Icos<tm1.1Wks> PMID:19915142
- Icosl: Icosl<tm1Mak>/Icosl<tm1Mak> PMID:12833154
- Id3 (inhibitor of DNA binding 3): Id3<em1(IMPC)Mbp>/Id3<em1(IMPC)Mbp>
- Idh3g: Idh3g<em1(IMPC)Bay>/Idh3g<em1(IMPC)Bay>
- Ifi208: Ifi208<em1(IMPC)Mbp>/Ifi208<em1(IMPC)Mbp>
- Ifng: Ifng<tm1Ts>/Ifng<tm1Ts> PMID:9531602; Ifng<tm1Ts>/Ifng<tm1Ts> PMID:9653090
- Ift70b (intraflagellar transport 70B): Ift70b<em1(IMPC)Bay>/Ift70b<em1(IMPC)Bay>
- Igh: Igh<deltaD>/Igh<deltaD> PMID:15699070; Igh<tm1(PAX5)Mbu>/Igh<tm1(PAX5)Mbu> PMID:16968900; Igh<tm1(PAX5)Mbu>/Igh<+> PMID:16968900
- Ighm: Ighm<tm1Che>/Ighm<tm1Che> PMID:17899553; Ighm<tm1(Bcl6)Rdf>/? PMID:15894265; Ighm<tm1Cgn>/Ighm<tm1Cgn> PMID:11733579
- Iglon5 (IgLON family member 5): Iglon5<em1(IMPC)Mbp>/Iglon5<em1(IMPC)Mbp>
- Ikzf1: Ikzf1<tm1Kge>/Ikzf1<tm1Kge> PMID:7923373
- Il10rb: Il10rb<tm1Agt>/Il10rb<tm1Agt> PMID:9463407
- Il17a: Il17a<em1(IMPC)Mbp>/Il17a<em1(IMPC)Mbp>
- Il17rc: Il17rc<em1(IMPC)Mbp>/Il17rc<em1(IMPC)Mbp>
- Il18bp: Il18bp<tm1.1(KOMP)Vlcg>/Il18bp<tm1.1(KOMP)Vlcg> PMID:29295842
- Il1r1: Il1r1<em1(IMPC)Ccpcz>/Il1r1<em1(IMPC)Ccpcz>
- Il2: Il2<tm1Hor>/Il2<tm1Hor> PMID:7489743
- Il2ra: Il2ra<tm1b(EUCOMM)Wtsi>/Il2ra<tm1b(EUCOMM)Wtsi>
- Inca1: Inca1<tm1Cmt>/Inca1<tm1Cmt> PMID:21540187
- Invs: Invs<inv>/Invs<inv> PMID:9664638
- Ipo7: Ipo7<em1(IMPC)Mbp>/Ipo7<+>
- Irag1: Irag1<em1(IMPC)Ccpcz>/Irag1<em1(IMPC)Ccpcz>
- Irf4: Irf4<tm1Mak>/Irf4<tm1Mak> PMID:8999800; Irf4<em1(IMPC)Mbp>/Irf4<em1(IMPC)Mbp>

Phenotype: abnormal spleen morphology
any structural anomaly of the organ that functions to filter blood and to store red corpuscles and platelets
Identifier: MP:0000689
Synonyms: abnormal spleen structure; abnormal splenic morphology
Parent terms: is a abnormal hematopoietic system morphology/development; is a abnormal immune system organ morphology
Child terms with annotated genes: absent spleen (34); abnormal spleen size (1174); abnormal spleen red pulp morphology (107); abnormal spleen white pulp morphology (286); accessory spleen (8); abnormal spleen iron level (34); abnormal splenic cell ratio (45); pale spleen (7); abnormal spleen development (5); abnormal splenocyte morphology (57); spleen vascular congestion (3); spleen fibrosis (3); dark spleen (8)
